Organism: Homo sapiens
Source: miEAA, miRPathDB Reactome mature

microRNAs (145):
hsa-let-7a-5p, hsa-let-7b-5p, hsa-let-7c-5p, hsa-miR-1-3p, hsa-miR-100-5p, hsa-miR-103a-3p, hsa-miR-106a-5p, hsa-miR-1238-5p, hsa-miR-126-3p, hsa-miR-126-5p, hsa-miR-1276, hsa-miR-1287-5p, hsa-miR-1293, hsa-miR-132-3p, hsa-miR-133a-5p, hsa-miR-133b, hsa-miR-135a-5p, hsa-miR-138-5p, hsa-miR-139-5p, hsa-miR-140-5p, hsa-miR-143-3p, hsa-miR-145-5p, hsa-miR-146a-3p, hsa-miR-148a-3p, hsa-miR-152-3p,
hsa-miR-155-5p, hsa-miR-15a-5p, hsa-miR-15b-5p, hsa-miR-16-5p, hsa-miR-17-5p, hsa-miR-181a-5p, hsa-miR-181b-5p, hsa-miR-182-5p, hsa-miR-184, hsa-miR-185-5p, hsa-miR-1911-5p, hsa-miR-193b-3p, hsa-miR-194-5p, hsa-miR-195-5p, hsa-miR-196a-5p, hsa-miR-196b-5p, hsa-miR-19a-3p, hsa-miR-200b-3p, hsa-miR-200c-3p, hsa-miR-203a-5p, hsa-miR-206, hsa-miR-21-5p, hsa-miR-212-3p, hsa-miR-219a-1-3p, hsa-miR-22-3p,
hsa-miR-221-3p, hsa-miR-222-3p, hsa-miR-224-5p, hsa-miR-23a-3p, hsa-miR-27a-3p, hsa-miR-27b-3p, hsa-miR-299-5p, hsa-miR-29a-3p, hsa-miR-29b-3p, hsa-miR-29c-3p, hsa-miR-302a-5p, hsa-miR-302b-3p, hsa-miR-30a-3p, hsa-miR-30a-5p, hsa-miR-30c-5p, hsa-miR-30d-3p, hsa-miR-30e-3p, hsa-miR-31-5p, hsa-miR-320c, hsa-miR-33b-5p, hsa-miR-34a-5p, hsa-miR-34b-5p, hsa-miR-34c-5p, hsa-miR-363-5p, hsa-miR-3654,
hsa-miR-365a-3p, hsa-miR-376c-3p, hsa-miR-378a-3p, hsa-miR-382-3p, hsa-miR-3935, hsa-miR-3940-5p, hsa-miR-422a, hsa-miR-424-5p, hsa-miR-429, hsa-miR-4312, hsa-miR-448, hsa-miR-4483, hsa-miR-449a, hsa-miR-4507, hsa-miR-451a, hsa-miR-4638-3p, hsa-miR-4639-5p, hsa-miR-4641, hsa-miR-4642, hsa-miR-4643, hsa-miR-466, hsa-miR-4758-5p, hsa-miR-4766-5p, hsa-miR-4776-5p, hsa-miR-494-3p,
hsa-miR-497-5p, hsa-miR-5004-3p, hsa-miR-503-5p, hsa-miR-543, hsa-miR-550a-3p, hsa-miR-5693, hsa-miR-574-3p, hsa-miR-582-5p, hsa-miR-583, hsa-miR-584-5p, hsa-miR-585-3p, hsa-miR-615-3p, hsa-miR-652-3p, hsa-miR-656-3p, hsa-miR-6726-3p, hsa-miR-6745, hsa-miR-6750-5p, hsa-miR-6756-5p, hsa-miR-6757-3p, hsa-miR-6757-5p, hsa-miR-6766-5p, hsa-miR-6782-3p, hsa-miR-6793-5p, hsa-miR-6802-5p, hsa-miR-6816-3p,
hsa-miR-6822-3p, hsa-miR-6822-5p, hsa-miR-6839-3p, hsa-miR-6841-3p, hsa-miR-6859-3p, hsa-miR-6869-3p, hsa-miR-6885-3p, hsa-miR-708-5p, hsa-miR-744-5p, hsa-miR-760, hsa-miR-8057, hsa-miR-8074, hsa-miR-8080, hsa-miR-892b, hsa-miR-9-5p, hsa-miR-92a-3p, hsa-miR-92b-5p, hsa-miR-93-5p, hsa-miR-98-5p, hsa-miR-99a-5p

microRNA set: Signaling by Nuclear Receptors
